# DG(18:2n6/0:0/22:2n6)

Organism: Homo sapiens
Source: Harmonizome dataset HMDB Metabolites of Enzymes
Set type: metabolite
Association: protein-metabolite associations by manual literature curation
Measurement: association by literature curation

Genes (108):
RASGRP4 DGKB PNLIPRP1 PNLIPRP3 CDIPT ARAF PLCB1 PLEKHM1 MOGAT1 DAGLA DGKH DGKI PITPNM1 ROCK1 PLPP3 PRKCD RAPGEF2 PLCB4 ARHGAP29 UNC13C AWAT2 CDC42BPA PNLIP ROCK2 PRKCI
LPL PLCD3 AKAP13 ARHGEF2 PNLIPRP2 TRPC3 PLCH1 DGAT2L6 RASSF1 PNPLA3 TNS2 GMIP KSR2 DGAT2 LIPC UNC13A MOGAT2 PRKD1 DEF8 PRKCH RASGRP1 PRKD2 PLCG2 LIPF DGAT1
PRKCG LIPE CIT RAF1 DGKD MYO9B RASGRP2 TRPC7 VAV2 CDS2 AWAT1 PLEKHM3 VAV3 PLCD4 DGKQ PLCE1 DAGLB PRKCB SLC27A1 PLCZ1 DGKG PLPP1 ARHGEF28 GAL3ST1 PCYT1A
STAC3 DGKK PGS1 UNC13B DGKA PRKD3 PLCB3 PNPLA4 BRAF CEL PRKCZ ARHGAP45 PRKCE PLCG1 PLCD1 CDC42BPB CDC42BPG CHPT1 PLPP2 DGKE PRKCQ PLCB2 KSR1 SGMS1 AGK
TRPC6 CDS1 SGMS2 MOGAT3 PLCH2 LIPG PRKCA PNPLA2

Link: http://www.hmdb.ca/metabolites/HMDB56287
